eukaryotic translation initiation factor 2 complex assembly
Saccharomyces cerevisiae S288C, Gene Ontology annotations

The aggregation, arrangement and bonding together of a set of components to form an eukaryotic translation initiation factor 2 complex.

Identifier: GO:1905143
Synonyms: eIF-2 assembly; eIF-2 formation; eIF2 assembly; eIF2 formation; eukaryotic translation initiation factor 2 complex formation
Parent terms: is a protein-containing complex assembly
Aspect: biological process
Evidence codes: IBA biological aspect of ancestor; IMP mutant phenotype; ISS sequence or structural similarity

Genes annotated directly (1):
- CDC123 (cell proliferation protein CDC123): acts upstream of or within, IMP (part of cytoplasmic translational initiation) PMID:23775072; IMP PMID:26211610 | involved in, ISS; IBA
